cytochrome-c peroxidase activity
Saccharomyces cerevisiae S288C, Gene Ontology annotations

Catalysis of the reaction: 2 ferrocytochrome c + H2O2 = 2 ferricytochrome c + 2 H2O.

Identifier: GO:0004130
Parent terms: is a peroxidase activity
Aspect: molecular function
Evidence codes: IDA direct assay; IEA electronic annotation; IMP mutant phenotype

Genes annotated directly (1):
- CCP1 (cytochrome-c peroxidase): enables, IMP PMID:10589830; IDA PMID:17580971; IDA PMID:21334283; IMP PMID:21334283; 2 more
